Organism: Homo sapiens
Source: miEAA, NPInter mature

microRNAs (17):
hsa-miR-124-3p, hsa-miR-1207-3p, hsa-miR-764, hsa-miR-296-3p, hsa-miR-429, hsa-miR-3126-3p, hsa-miR-338-3p, hsa-miR-324-3p, hsa-miR-200c-3p, hsa-miR-200b-3p, hsa-miR-214-3p, hsa-miR-1226-3p, hsa-miR-412-3p, hsa-miR-874-3p, hsa-miR-18a-3p, hsa-miR-761, hsa-miR-892a

microRNA set: PIN1
